pheochromocytoma/paraganglioma syndrome 5
Danio rerio, Alliance of Genome Resources disease annotations

A paraganglioma characterized by the development of neuroendocrine tumors, usually in adulthood that has material_basis_in heterozygous mutation in the SDHA gene on chromosome 5p15.

Identifier: DOID:0061220
Synonyms: Paragangliomas 5; PGL5; PPGL5
Parent terms: is a Hereditary Paraganglioma-Pheochromocytoma Syndromes
Evidence codes: IEA electronic annotation

Associated genes (1):
- sdha (succinate dehydrogenase complex, subunit A, flavoprotein (Fp)): implicated via orthology, IEA based on SDHA (Hsa)
